Organism: Homo sapiens
Source: Rat Genome Database disease ontology annotations
Evidence codes: EXP inferred from experiment

Genes annotated directly (1):
- KIT (KIT proto-oncogene, receptor tyrosine kinase): EXP from CTD PMID:15618851

Further genes annotated to more specific terms (98):
ABCB1, AKT3, ALK, ALOX5AP, ARID1A, ARID1B, ATRX, AURKA, BARD1, BCHE, BIRC2, BIRC3, BRAF, CD44, CD55, CDKN2A, CHAF1A, CHD5, CHD6, CHEK2, CREBBP, DBH, DDX3X, DICER1, DIS3,
DOCK8, ESR1, FGFR1, FGFR3, GATA3, GNAS, H3C3, HACE1, HAND2, HGF, HIF1A, HRAS, IFNB1, IGF1R, IGF2BP1, IL18, IL1B, ISL1, KIF1B, KRAS, LIN28B, LMO1, MAP2K4, MAP2K7, MAX,
MEN1, MET, MIPEP, MMP9, MT-CO2, MTFP1, MYB, MYC, MYCN, NKAIN2, NME1, NNAT, NODAL, NRAS, NSD1, NT5E, NTRK1, NTRK2, PAK4, PECAM1, PHF6, PHOX2B, PIK3CA, PIK3R1, PINK1,
PRAME, PSMD14, PTCH1, PTPN11, PTPN14, RASSF1, RASSF5, RBM15, RELA, SCNN1A, SEMA3B, SMARCA4, SNRPE, TBX2, TERT, TH, TNF, TNFSF10, TP53, TSC1, TSC2, YAP1, ZFX

Disease: Primitive Peripheral Neuroectodermal Tumors
A group of highly cellular primitive round cell neoplasms which occur extracranially in soft tissue and bone and are derived from embryonal neural crest cells. These tumors occur primarily in children and adolescents and share a number of characteristics with EWING SARCOMA.
Identifier: DOID:9007058
Synonyms: (pPNET) peripheral primitive neuroectodermal tumors; extracranial primitive neuroectodermal tumor; Peripheral Neuroectodermal Tumor; peripheral neuroectodermal tumors; Peripheral Neuroepithelioma; peripheral neuroepitheliomas
Parent terms: is a Primitive Neuroectodermal Tumors
Child terms with annotated genes: neuroblastoma (98); Neuroblastic Tumor (98)
